ATG9B (Homo sapiens): relations recorded in curated interaction databases

ATG9B interacts with CAPZA2 (BioGRID) [PMID 33961781]; FASN (BioGRID) [PMID 34131310]; FBXL4 (IntAct/BioGRID) [PMID 28514442, 33961781]; FBXO3 (BioGRID) [PMID 33961781]; FLNA (BioGRID) [PMID 34131310]; FLNB (BioGRID) [PMID 34131310]; GTF2IRD1 (BioGRID) [PMID 33961781]; HOXA1 (IntAct/BioGRID) [PMID 32296183]; ITGB1 (BioGRID) [PMID 34131310]; KIF3A (IntAct/BioGRID) [PMID 28514442, 33961781]; LACC1 (IntAct/BioGRID) [PMID 26186194, 28514442, 33961781]; MYH9 (BioGRID) [PMID 34131310]; OTX1 (IntAct/BioGRID) [PMID 32296183]; PEMT (BioGRID) [PMID 33961781]; PHKG2 (BioGRID) [PMID 33961781]; PLD5 (BioGRID) [PMID 33961781]; PRKN (BioGRID) [PMID 35256949]; PTDSS1 (BioGRID) [PMID 33961781]; STUB1 (BioGRID) [PMID 34131310]; TLN1 (BioGRID) [PMID 34131310].